HCC1806
Homo sapiens, Harmonizome dataset Klijn et al., Nat. Biotechnol., 2015 Cell Line Gene Expression Profiles

disease: primary acantholytic squamous cell carcinoma (Cell Line Ontology, CLO_0003644)

Set type: cell line
Association: gene-cell line associations by differential expression of gene across cell lines
Measurement: gene expression by RNA-seq

High expression (1036):
ZNF497, RRP8, ZNF544, A1BG-AS1, ZNF324, ZSCAN22, UBE2M, ZNF584, SLC22A1, CWC22, ZNF324B, UBE3A, RPS5, FBXO3, ASNSD1, PLEKHA3, CENPBD2P, DDIAS, TRIM28, ZNF329, GPN1, ZNF132, UBE2MP1, ZNF473, MED31,
COPB1, PRIM2, CD59, PSMA1, KCMF1, ERVK3-1, POP4, ZNF446, ZNF675, DENR, NAT10, CLP1, ZNF143, MED19, POLR3B, ZBTB45, RBM45, CHMP2A, SLC27A5, NIPA1, BMAL2, AGPS, RRP7A, FAR1, MIR4754,
RFC5, NRBP1, CARD6, ZNF274, GTF2H1, HSPH1, SERHL, CCNE1, PAK1IP1, BTBD10, PTS, BLOC1S2, ALOX12, KIN, PPP2R1B, EIF3J, DERL2, C19orf12, LOC100130746, TAF2, NET1, ZNF35, PPIL1, PLEKHF1, DSCC1,
AAR2, LAMB3, IDI2, CEBPZ, ZNF614, LUZP1, TOR1AIP1, RIOK1, ZNF222, EIF5AL1, NIPA2, RPP40, UFM1, PCYT1A, SPTY2D1, C12orf43, COMMD9, TRIM44, TCTN2, TTC27, GNA13, POMP, ZC3H12C, E2F8, ZNF772,
EIF2B4, HAUS2, CAPRIN1, PANX1, EIF3B, RNF6, CEP112, URI1, ELP5, CYB5D1, MAP2K4, PRKRA, TAF5L, DNAH10, PDIA3P1, GTF3C2-AS1, PDHX, PSMD2, PPIF, ZDHHC5, MISFA, SERPINB8, RAN, WDR43, MCTS2,
RNF149, APIP, FJX1, MRPL13, ZNF140, MOB4, CD44, TNFAIP3, SENP3-EIF4A1, UBA6-DT, LRRC57, PSMC6, RRP15, TM4SF19, RAB35, INTS7, TM4SF19-DYNLT2B, MRM2, TMEM9B, PWP1, SEC22A, RNF216P1, MIS12, NOL11, TXNDC9,
PNO1, TAF1A, PGAM5, UFD1, SMIM13, ZNF551, MRPL28, HIPK3, SLC30A6, COMMD7, DLAT, SLC25A22, EIF4A1, BCCIP, STRN, NUDCD1, TGFA, LOC100130331, MRPL1, MCM10, C1orf74, DUSP11, MORN2, ARL9, KLF10,
CAMSAP2, S100A2, SLC4A1AP, CHORDC1, BAG2, GTF3C2, RRAS2, ATP5F1C, PSMD14, SPAG1, MIOS, EHF, LOC100131262, MED21, UBC, BSX, TAF3, RAG1, IFT46, LINC00662, ZNF530, MAPRE1, PPP4R1, HLA-G, SOX15,
YARS2, SLC5A10, SDHD, SENP3, ZNF8, TMEM87A, RPP30, PACRGL, FBXO28, C11orf58, SELENOT, ZFAND2A, TRAF6, ZC3H15, NCKAP1, C8orf76, MRPL17, LRRC8C, DCUN1D1, UTP25, SOX7, MYO1B, ANKLE2, DHX57, CCNC,
KIAA0753, ZNF26, INTS4, RPUSD2, ELOA, NIPAL1, PAFAH1B1, ABITRAM, SMYD2, SRSF1, NRAV, ZNF586, TNK1, CYFIP1, GLRX3, REP15, PSMD12, NUP35, WDR75, ACTRT3, ACTL6A, MTSS1, ZHX1-C8orf76, PRMT3, AGO2,
CHAC2, ZNF207, CYRIB, FAM91A1, SUV39H2, GRWD1, ABHD13, EED, PITRM1, SPRYD3, MED17, PPP1R11, TUBGCP4, GARIN5A, CCDC32, FGFR1OP2, A1BG, ZNF416, COPS3, RRP7BP, IL23A, QTRT2, MAP3K4, MB21D2, PDCL3,
NIP7, STAG1, CENPS, ARCN1, MRPS22, CSTF3, ZNF134, MOB3C, PIH1D2, RAC1, CHID1, HBEGF, ANTXR2, EIF2S2, CENPS-CORT, POLR3F, MRPS31, EIF2B1, GNA15, PDIA3, SACK1G, COA6, LOC100289097, KATNBL1, SNORD23,
RNF139, TUBGCP3, ANKRD42, UTP23, SKP1P2, NDUFAF7, MXD1, EDARADD, ERGIC2, PITRM1-AS1, ODC1, EI24, LAMC2, CDC42EP2, CHRAC1, NAA25, ATP13A3, DPF2, TMEM126A, FBXO45, MORC3, MCMBP, PTPMT1, AQR, TSR1,
RFC3, TFAM, LNX2, NAA50, ABCF3, SLC39A10, TMX2, CDK5RAP1, USP12, TMEM11, GEMIN6, MTBP, LIG4, DRC9, USPL1, TSLIG3B, FAM204A, PUS3, MRPL47, MRPL49, KIF3B, KATNBL1P6, HNRNPLL, COX10, ANXA7,
UEVLD, SRPK1, NAB1, TRDMT1, TRMT10C, CAT, ABHD5, CDK8, TSG101, ASAH2B, JAGN1, USP43, FARS2, MAPK8, SQOR, ABT1, KIAA1549L, RPSA, EIF5A2, SNAP23, HCFC2, SRR, GTF2H2C_2, ALG5, LOC727896,
PPP1CC, GTF2H2, CD83, AURKB, MTMR2, NUP153, ALG10, SRSF10, ASTE1, YBX3P1, TPRG1L, HAPSTR1, AIMP2, PACC1, ZNF200, PSMC3, URB2, DNAJB11, GATC, TIMM10B, LYRM4, INTS15, EXO1, CAP1, THUMPD2,
GTPBP4, PPP2R1A, POP5, CRSP8P, NDUFB9, MLKL, CHUK, CCDC71L, LOC100506713, MIX23, ARL6, WDR53, NIT2, GFUS, AMOTL1, FLT3LG, TVP23B, ZNRD2, ZNF165, CENPL, RNF19B, DCAF13, CCT4, ADK, MFAP1,
DRG1, SHPK, NFE2L2, MRS2, PSMG3, ALKBH8, CCDC91, CNOT11, SREK1IP1, CLNS1A, GTPBP8, SSRP1, RYK, ZBTB9, ILK, GCNT2, PSMB6, NFKBIA, FERMT1, TFB2M, COPS4, DPH3, CDC123, CMSS1, SLC10A7,
WDR70, KLHL21, VTA1, RELA, PREB, DNM1L, ISY1-RAB43, SFN, UBE2D3, MFAP2, CASP4, AHCY, SUPT7L, KBTBD4, SAAL1, MED10, ISY1, ZNF17, EIF5, RAB30-DT, YRDC, ATG5, INTS13, DPCD, SDE2,
ABCE1, RAD51, FOSL1, TALDO1, RBAK, RIPK4, ZNF408, COXFA4, EMC4, LDHA, CEBPZOS, BMS1, COQ10B, CDC42, EMG1, COMMD2, DDX47, SLC25A32, DERL1, VPS33A, MED30, B3GNT4, CACYBP, OTUD4, TMEM167A,
SERHL2, NFKB1, GPN3, PHF5A, ALOXE3, IER3, MYO10, FSCN1, STRAP, IPO5P1, HMOX2, POLR1D, JPT2, ITGA2, RPEL1, ZNF155, DDX10, RPUSD3, PPP1R15A, NOC3L, PITHD1, ZNF16, TNKS2, PPID, SMNDC1,
ZNF268, SH2D5, MRPL3, TFAP2E, MMADHC, RPP38, FER1L5, WDR37, PKD1L1, ZNF823, FEZ1, UBR1, FKBPL, SPRTN, SLC35F2, ELAC2, BRF2, CSNK2A3, ATL2, ELOA-AS1, PLSCR3, LY6G5C, PUF60, FEZ2, ZC3H10,
PLEK2, ETNK2, LSG1, TRMT61B, SESTD1, NIFK, ABHD1, MPDU1, AHCTF1, NMB, RMDN3, CXCL16, NXT1, B3GALNT2, NOC2L, MTCH2, HOXA-AS3, COX19, BRIX1, PA2G4, FAM241B, DHX37, CACUL1, CCDC90B, ARMC8,
RPAIN, VCP, GDI2, THAP1, SOAT1, CCNB3, PRECSIT, MAPK14, HSPA8, SYS1, RBM18, EIF2B3, POLA2, AMZ1, RER1, LOC401010, VEZT, TFRC, POLR1H, COP1, DBR1, NSUN3, FXYD5, CYP27B1, ZNF230,
STX6, ADIRF, USP47, NUS1, MAP2K3, TYW2, KPTN, PTK2, UBA6, PRPF4, USP13, BRMS1, LOC100506634, TASOR2, ECD, PDRG1, ATAD2, PRDM4, ATP2A2, ERAL1, CLDND1, DIABLO, PSMB1, NOC4L, B3GNT5,
IFT70B, C1QBP, BMAL1, GTF2H3, RAB10, GPATCH11, TFDP1, DCLRE1A, CYB5R1, HIF1AN, NDUFC2, NEK7, TRAPPC4, ZNF45, SNRPC, ADIRF-AS1, RITA1, TRIAP1, NAA20, AP3M1, TTPAL, PSMC5, HSPA5, ZNF223, MAPKBP1,
SLX1A, NSMCE2, RIC8B, TRAPPC2B, NARS2, DHDDS, PPTC7, ABTB2, PRMT5-AS1, MPZL3, MRPS35, PTDSS1, NDUFC2-KCTD14, OTUD6B, SOD2, NKAPD1, RNF2, MAP3K2, HNRNPA3P1, CAPZA1, LCLAT1, KIFBP, DYNC1LI1, FAM220A, ZCCHC10,
EXOC2, RBM34, PLRG1, TMEM256-PLSCR3, LYPLA2, ACER3, SNORA14B, SLC52A2, FASTKD3, GPATCH2, IFT52, CCZ1, SELENOI, PRXL2C, ZC3H12A, GFM1, PRPF18, WDR76, SUPT20H, ULBP3, CENPQ, TEX30, HSPE1-MOB4, ZCCHC4, TXNDC17,
FHIP1B, AP3S1, SNORD103B, TMEM214, RNF8, ALKBH2, MAP6D1, CCDC47, POLR3A, WNT9A, PHF23, MBD4, AFG2B, RLIG1, RBBP5, N4BP2L2, IFT70A, CDC45, CLIC1, VPS29, BOP1, TCF19, EXOSC4, THAP6, TRA2B,
ABRAXAS2, C1orf174, FBXL2, SNHG17, CRELD1, SLC25A11, MREG, MIR22, MAPK13, ICMT, NCBP2, EIF2AK2, STK4-DT, EIF6, SNORD89, GPR156, CDC16, RPL27A, TMEM50B, SLC4A9, SRXN1, EXT2, LLPH, STAM, LOC124685,
MTRNR2L1, MARCHF5, WNT10B, SYS1-DBNDD2, PELO, SOCS1, PSMD11, COMMD5, IFNGR1, CORO1C, SDHAF2, TFG, ZNF773, IPO11, KIF9, FTH1P3, RAE1, MAST4, AGPAT5, HIBCH, RPF2, CAB39, MIR3656, EIF4E, PXN,
BIRC2, PA2G4P4, INPP5A, DNAJC9, CLDN12, SFR1, NOL10, ANAPC10, EEF1E1, STAP2, BAK1, RAB41, FBXL13, HSPA1A, RABIF, CHAMP1, C4orf36, ISCA1, SPCS2P4, CUL5, BZW1, PROSER2, JUNB, NRIP1, NDRG3,
HSP90AB3P, NCOA4, CTDSPL2, OST4, ZNF410, MIR632, POC5, KDM1B, MICAL2, NECTIN1, SPDYA, KBTBD7, CYB5R4, NDUFAF1, CCNE2, GTF2B, NKIRAS1, KLHL42, SEPHS1, ZDHHC13, MAGOH, POLR2K, ITGA6, POLD3, MICB,
EIF3H, RPL23AP7, GMNN, FAT2, CRNKL1, MRPL40, OSBPL11, NEK11, C16orf46, LOC644936, NUFIP1, CGAS, ADSS2, U2AF2, GNA12, FSIP1, DBNDD2, APMAP, NOP10, TMEM41A, RPL24, SIKE1, WRAP53, GPX3, HMGN4,
AGTRAP, PICALM, AASDHPPT, ERLIN1, PNP, LIN9, ORMDL2, GRIN2D, CCT5, IPO8, SPRING1, PANK4, CDKN1A, RUFY2, FGF11, PPP1R2B, DUSP10, GLRX2, PIK3CB, ATPSCKMT, PTGDR2, PSMD1, RBMS1, EMC7, ENOPH1,
LDHAL6A, DRG2, LOC100506282, DDX50, STPG1, ALG9, MED11, GSDMD, ATE1, BIK, SOWAHC, SRSF7, ODR4, MOB3B, WHAMMP3, ATP6V1D, UPK2, TDP2, PLEKHA1, PXMP2, RPE, NRAS, MIR4700, MRPL39, CARD8-AS1,
DDX6, RPL35A, ARL14EP, DDX18, METAP1, PPP1R2, NPM3, TMEM183BP, PELI3, SNORD17, RNF167, TAP2, UBE3D, DLG1, EFR3A, NDFIP2, ACAP2, TRIM16, GYG1, EIF2AK4, TRMT11, LSR, RBM17, MIR4426, TMEM201,
PRMT5, THADA, DESI2, NSFL1C, POLR1F, IKZF2, LRRC58, STT3A, ADRM1, USP42, MFSD2A, LZIC, PLAU, TIPARP, DNAJA4, LOC644762, COL17A1, CIP2A, DTL, LOC100507002, RABEP1, FZD6, KCTD10, MED27, SENP2,
MSANTD3, MOB1A, PYCR3, NABP1, ATP5MG, RPL9, NUP133, HASPIN, SENP5, PAK1, FYTTD1, ZNF639, ZNF205-AS1, PPM1G, GAS6, PCGF1, FUT1, DLG1-AS1, EYA3, MAIP1, LOC100506562, BTBD9, ELL2, AVEN, TM2D2,
PPIL4, PHF20L1, MORC2-AS1, RBM22, SPCS3, HSPA1L, ADGRF3, ZNF770, GLTP, PXN-AS1, PSMA7, CHRNE, PARP8, EMC10, RBM7, LOC100130093, DAXX, TIMM23, LSM2, TRPM2, RTTN, R3HCC1L, ARMH3, SNORD49B, USP15,
STX8, CDKL1, PORCN, SEC23B, MRPS30, PTAFR, RABL3, HSP90B3P, CASP3, C10orf55, RPS13, SNAP47, TAS2R14, TMEM62, KPNA3, ITPRID2, ENTPD3, NAA15, PGBD3, PSMB2, SGK3, TPP2, RPL6, KCTD21-AS1, C17orf107,
RCN3, NOL7, CLPP, TNIP1, JOSD1, RPN1, IMMP1L, THAP12, STYK1, ALKBH5, EIF2A

Low expression (556):
CDCA2, UGGT1, SNORD94, BET1L, RIC8A, SCARNA16, DYNLT2, ABHD18, FBXW8, HSD17B4, TXNDC11, D2HGDH, DUSP28, CAPNS1, GNG3, KCTD9, WAC-AS1, CES2, ZNF862, R3HDM2, MEGF8, BCKDHA, SECISBP2L, SMA4, FOXRED1,
GABPB1-IT1, SNORD20, LOC100131564, DYNC2I1, ACTR1B, KIAA0319L, LARP1, CARF, LOC100506551, FAM193A, SLC38A10, SIRT3, XRCC1, RABL6, ANP32A-IT1, HESX1, PLD3, CBX3P2, SUMF2, TMEM94, LINC00174, TMEM187, LOC441242, SGSM3, TMPRSS5,
C6orf163, RNF103-CHMP3, REEP4, CLIP3, REPIN1, RDH14, MIR647, SLFNL1-AS1, TAFAZZIN, HP1BP3, FASTK, ENTPD4, KRABD2, DICER1-AS1, PHF21A, UVSSA, PGLS, FBXO24, SDHAF4, CNDP2, KRCC1, GAK, UBFD1, FBXW4, SREBF2,
MAP3K10, HNRNPUL1, TMEM129, LINC01003, TEX22, CHMP3, TMEM175, COQ8B, MYLK3, PAQR6, QPCTL, ABCB8, COLQ, CTBP1, ZNF767P, ZNF436-AS1, NAGLU, ZNF575, THBS3, IQCN, RNF213, PUM2, GTSE1-DT, KMT2C, CSAD,
ATG16L2, KMT2E-AS1, NAP1L4, SNRNP70, HSF4, PHF7, RPS15AP10, SRRM2, DHRS4-AS1, ZNF76, STIM1, IRGQ, MRPL23, SH3BP2, BTBD2, ODAD1, DCAKD, NLGN3, ZCWPW2, SCMH1, DORIP1, KCTD13, FLJ38717, UROS, RUSF1,
HTT, NT5C1B-RDH14, BCORL1, ACOX3, MGRN1, LOC155060, MPHOSPH8, C5, CEP250, IMMT, PCOLCE-AS1, TRIM65, LOC100131655, TLCD3B, EIF2AK3, HDAC6, PROX2, ITIH4, CGGBP1, LOC100129917, FMC1, KATNAL2, GCC2, NISCH, SNORD19,
STAC3, AMIGO3, ACTMAP, LOC100506518, CDK5RAP3, ALAD, LOC100128416, LIPT2, HEXD, ZNF714, SEPTIN7P2, ZMIZ2, TBCB, LOC100294362, PPP1R3F, CRIPAK, ESYT2, FAM86EP, FLJ37035, CTBP1-AS, ARID4A, FAM228B, LOC100132272, PCYOX1L, H6PD,
PMVK, COG7, MIR1914, KIAA0232, SDHAF1, MIRLET7D, ATP2A1, PROCA1, RAPGEFL1, NME3, MDM4, MIGA2, DENND4B, NICN1, ASIC3, CLDN20, CIC, AKT2, TBCD, CD99L2, NOM1, PDE6D, SURF1, SLC67A1, RNF123,
SYNE4, CLUL1, CCDC154, DYNLT2B, JUND, POLR2I, SRD5A3, INPPL1, NUB1, SNORD19B, LOC100507670, TOB1-AS1, TECR, KANSL1-AS1, STAU2, SKOR1, MAN2B2, LOC100289230, CCDC92, ZMYM3, ZC3H6, WDR62, VPS36, CNTRL, QRICH1,
MALAT1, TMBIM4, TCF25, NPFF, ZNF783, USP39, ZNF565, PPP1R9B, ERV3-1, LOC653712, AVIL, MIR4712, RBM15B, LINC01004, LOC100506486, ADAM1A, FDPS, LOC283038, SLC25A25-AS1, TSLIG3C, SLC25A1, FHIP2B, DNMT3A, CBX5, USP19,
LINC01000, SCD, ODF2, FBXL8, SRPK3, TSC2, MT-TL2, ALDH6A1, GLCCI1, THRAP3, SIGLEC10, MAP4, ACP4, NCKIPSD, LMBR1, TRAPPC12, CCDC7, BAP1, CSPG4, HEMK1, FAM20A, PIGZ, SHKBP1, LAT, EID2B,
CDK19, LINC01311, TMEM198B, PHKG1, INTS6-AS1, ZSCAN30, HSPB6, MT-TS2, CACNA2D2, PDXDC2P, SLC5A2, GABPB1-AS1, APPL2, RBM6, ERF, IDH2, AMT, KIRREL3, MRFAP1L1, TRIM52, SLC23A3, IDH1, GRIK5, ATG4B, CPAP,
LOC100128077, SCAP, VPS41, TRIM66, GIGYF1, CUL9, MT-TH, PSMD6-AS2, WAC, NT5C1B, CYP2R1, STK25, GGA2, NRIP2, RBBP6, LOC81691, LOC400099, LOC100270804, RIDA, SRRM2-AS1, DALRD3, INSIG1, SNORD58A, SUPT5H, JPH4,
PCED1A, TMEM53, ATXN10, CDK3, ZNF282, HYAL1, CEP152, ASTN2, C1QTNF3, ZER1, SLC4A2, AUH, RFX7, HCST, BACE1, AP4E1, FBF1, IP6K2, ASAH1, C4A, IKZF4, CEP63, PLGRKT, LOC283693, PCM1,
ALKBH6, NUP50-DT, PEX1, ASB16, KCNIP2, PCDHB13, PLPP6, C4B, LINC01126, CRAT, RPS10P7, FAM193B, ZNF789, MSS51, STAG3L3, CSNK1D, TCAF1, YJEFN3, KDM3B, KDM6A, SPPL2B, ATP5MC2, UCN, TMEM128, EID1,
RNF141, LOC728743, BRD10, EZH2, PILRA, PCIF1, LOC100506753, FCSK, CATSPER2, NEK9, PRKACA, NBAS, FAM229A, TSPAN3, OXLD1, LPIN2, LOC100130548, LTB4R, DOCK3, RALGPS1, CLDN15, GSTK1, KLHDC1, BACE1-AS, TPGS2,
PPP1R35, PHACTR4, GRIPAP1, DUT, EPCIP-AS1, SEC31B, SLC9A3, WDR88, LOC100506472, BRD8, EOLA2-DT, LINC00339, MEF2D, LINC00926, RAB4B, MED29, SUN2, LINC01144, TMUB1, RBM5, LAMTOR2, FAM131A, NUDT18, ZNF117, TTC3,
DNAI4, LTB4R2, PAN2, PHRF1, HDHD2, INPP5J, NDOR1, COLGALT2, LOC100507634, LETM1, SFT2D3, MEGF11, NSUN5P2, CACNB2, SUGP2, UBN2, SYMPK, ATP9B, CASP2, CENPF, HS1BP3, IQGAP3, MZT2B, MLLT10, PCCA,
SMC6, ING5, LMNTD2, VMAC, LHX4, POLR3GL, ADAMTS13, MIA-RAB4B, BRD3, MIR4469, PDHB, RPS27L, WDTC1, BLOC1S4, ZNF236, GSK3A, MST1P2, HADH, ZNF638-IT1, NDUFAF3, COX7A1, MIR637, WBP2, SELENOO, CTSK,
DNAJC27-AS1, ECH1, LOC100128288, PILRB, SIPA1L3, AHSA2P, KLRG1, FAM227A, LOC100507131, ZNF574, MTA1, EP400P1, PTCD3, PFKFB1, SAP25, ZNF300, EID2, LOC399900, SDCBP2-AS1, DYRK1A, DMAC2, RMC1, SEMA3F-AS1, VPS13C, DHX30,
LINC01061, TACC3, TUBGCP6, ARHGAP33, MYOM1, ZRANB3, KDM3A, ATRX, ZNF431, LOC100131347, DNAJC27, ENDOV, DMPK, MIR3198-2, ZNF428, TNFRSF6B, POLR1A, RGL4, ADCK1, LOC100294033, LINC00539, ANO8, SPATA25, IGFALS, NHLH1,
SLC9A8, RNF181, IFT122, RAD51-AS1, PBXIP1, SNORD97, AK3, MUSTN1, TOP3B, PHPT1, ACVR2B-AS1, MBD5, PHKA2, DGKQ, PKD1, SNAI3-AS1, UBALD1, RBM44, XPNPEP3, RUSC1-AS1, LOC100132287, ZNF768, NCAPG2, PKD1P1, LINC00265,
DOK1, BCKDHB, SMPD3, ADD1, TIMELESS, THAP8
